# positive regulation of extracellular matrix assembly

Organism: Rattus norvegicus
Source: Gene Ontology annotations
Aspect: biological process
Evidence codes: IEA electronic annotation; IMP mutant phenotype; ISO sequence orthology

Any process that activates or increases the frequency, rate or extent of extracellular matrix assembly.

Genes annotated directly (8):
- Mad2l2 (mitotic arrest deficient 2 like 2): involved in, IMP PMID:27488450
- Sox9 (SRY-box transcription factor 9): acts upstream of or within, ISO
- Smad3 (SMAD family member 3): acts upstream of, ISO | involved in, IEA; ISO
- Popdc1 (popeye domain cAMP effector 1): involved in, ISO
- Rgcc (regulator of cell cycle): involved in, ISO
- Ndrg4 (NDRG family member 4): involved in, ISO
- Smad4 (SMAD family member 4): involved in, IEA; ISO
- Emilin1 (elastin microfibril interfacer 1): involved in, IEA; ISO

Genes annotated directly: acts upstream of, ISO (4):
- Agt (angiotensinogen)
- Tgfb1 (transforming growth factor, beta 1)
- Mir27b (microRNA 27b)
- Tgfbr1 (transforming growth factor, beta receptor 1)

Identifier: GO:1901203
Synonyms: up regulation of extracellular matrix assembly; up-regulation of extracellular matrix assembly; upregulation of extracellular matrix assembly
Parent terms: is a positive regulation of cellular component biogenesis; is a regulation of extracellular matrix assembly; is a positive regulation of extracellular matrix organization
Regulates: positively regulates extracellular matrix assembly
